Positive Regulation of Natural Killer Cell Proliferation (GO:0032819)
Homo sapiens, Enrichr library GO Biological Process 2026

Set type: genes annotated to a Gene Ontology biological process
Resource: http://www.geneontology.org/

Genes (9):
FCGR3A, HLA-E, IL12A, IL12B, IL12RB1, IL12RB2, IL18, IL23A, IL23R
